GO term: regulation of blood pressure
Species: Rattus norvegicus
Database: Gene Ontology annotations
Description: Any process that modulates the force with which blood travels through the circulatory system. The process is controlled by a balance of processes that increase pressure and decrease pressure.
Identifier: GO:0008217
Synonyms: blood pressure regulation
Parent terms: is a regulation of biological quality; part of blood circulation
Child terms with annotated genes: regulation of systemic arterial blood pressure (133); regulation of lung blood pressure (8); negative regulation of blood pressure (75); positive regulation of blood pressure (59)
Aspect: biological process
Evidence codes: IBA biological aspect of ancestor; IDA direct assay; IEA electronic annotation; IEP expression pattern; IMP mutant phenotype; ISO sequence orthology; ISS sequence or structural similarity; NAS non-traceable author statement; TAS traceable author statement

Genes annotated directly (39):
- Ace (angiotensin I converting enzyme): involved in, TAS PMID:1655275; IDA PMID:1750504; ISO
- Agt (angiotensinogen): acts upstream of or within, ISO | involved in, ISO
- Agtr1a (angiotensin II receptor, type 1a): involved in, IBA; IEA; ISO
- Agtr1b (angiotensin II receptor, type 1b): involved in, IBA; ISO
- Agtrap (angiotensin II receptor-associated protein): acts upstream of or within, ISO | involved in, IBA
- Aoc3 (amine oxidase, copper containing 3): involved in, IMP PMID:17385063
- Atp2b1 (ATPase plasma membrane Ca2+ transporting 1): involved in, ISS; ISO
- C3ar1 (complement C3a receptor 1): involved in, IDA PMID:19285573
- Corin (corin, serine peptidase): involved in, IMP PMID:20613715; IEA; ISO
- Dll1 (delta like canonical Notch ligand 1): involved in, ISS; ISO
- Ece1 (endothelin converting enzyme 1): involved in, IMP PMID:19596829
- Edn1 (endothelin 1): acts upstream of or within, ISO | involved in, IMP PMID:14707164; ISO
- Ednrb (endothelin receptor type B): acts upstream of or within, ISO | involved in, IMP PMID:16763077; IEA; ISO
- Gch1 (GTP cyclohydrolase 1): acts upstream of or within, ISO | involved in, IEA; ISO
- Hmox1 (heme oxygenase 1): involved in, IDA PMID:12215473
- Lep (leptin): involved in, IDA PMID:20059648
- Lnpep (leucyl and cystinyl aminopeptidase): involved in, IBA
- Mc3r (melanocortin 3 receptor): involved in, IMP PMID:21091037
- Nisch (nischarin): involved in, IMP PMID:14975931
- Nos2 (nitric oxide synthase 2): involved in, IMP PMID:12959638; IMP PMID:16650388
- Nppa (natriuretic peptide A): involved in, TAS PMID:11751587; ISS; IEA; ISO
- Npr1 (natriuretic peptide receptor 1): involved in, NAS PMID:10894551; ISO
- Npr3 (natriuretic peptide receptor 3): involved in, IMP PMID:15337698; ISS; IEA; ISO
- P2rx1 (purinergic receptor P2X 1): involved in, IMP PMID:14679185
- Ptgs1 (prostaglandin-endoperoxide synthase 1): acts upstream of or within, ISO | involved in, ISS
- Ptgs2 (prostaglandin-endoperoxide synthase 2): acts upstream of or within, ISO | involved in, ISS
- Ramp2 (receptor activity modifying protein 2): involved in, ISS; ISO
- Ren (renin): acts upstream of or within positive effect, ISO | involved in, TAS PMID:8268657; IMP PMID:8567976; IEA
- Scnn1a (sodium channel epithelial 1 subunit alpha): involved in, TAS PMID:15234985; NAS PMID:24419567
- Scnn1b (sodium channel epithelial 1 subunit beta): involved in, NAS PMID:24419567
- Scnn1g (sodium channel epithelial 1 subunit gamma): involved in, NAS PMID:24419567
- Sod1 (superoxide dismutase 1): acts upstream of or within, ISO | involved in, ISS
- Sult1a1 (sulfotransferase family 1A member 1): involved in, IEP PMID:15942020
- Tac1 (tachykinin, precursor 1): involved in, IDA PMID:18938661
- Tacr1 (tachykinin receptor 1): involved in, IMP PMID:18938661; IEA
- Tacr3 (tachykinin receptor 3): involved in, IEA
- Uts2 (urotensin 2): involved in, IEA; IBA
- Uts2b (urotensin 2B): involved in, IDA PMID:14550283; IEA; IBA
- Uts2r (urotensin 2 receptor): involved in, IEA

Genes annotated directly: involved in, ISO (17):
Acvrl1 Adra1a Adra1b Adra1d Arhgef12 Avpr1b Col1a2 Cyp11b2 Drd5 Ednra Gna11 Gna13 Gnaq Kcnq1 P2rx4 Pparg Wnk1

Genes annotated directly: acts upstream of or within, ISO (21):
Abcc9, Acta2, Atp1a1, Atp1a2, Cacna1b, Cacna1c, Ccdc93, Comt, Ext1, Ext2, Fam3a, Gucy1a1, Kcnj8, Myh6, Npy, Npy1r, Pgf, Pomc, Sod2, Stk39, Umod

Genes annotated directly: involved in, IEA; ISO (5):
- Avpr1a (arginine vasopressin receptor 1A)
- Emilin1 (elastin microfibril interfacer 1)
- Gna12 (G protein subunit alpha 12)
- Lrp5 (LDL receptor related protein 5)
- Wnk4 (WNK lysine deficient protein kinase 4)

Shown not to apply (4):
- Npr1 : acts upstream of or within, ISO
- Ednra : acts upstream of or within, ISO
- Calca (calcitonin-related polypeptide alpha)
- Trpv4 (transient receptor potential cation channel, subfamily V, member 4): involved in, IMP PMID:23136043

Complexes and other annotated entities (2):
- Amiloride-sensitive sodium channel complex, alpha-beta-gamma: involved in, NAS PMID:24419567
- ANPR-A receptor complex: involved in, NAS PMID:10894551

Further genes annotated to more specific terms (159):
Abat, Ace2, Ace3, Adamts16, Adh5, Adipoq, Adm, Adm2, Adora1, Adra2b, Adrb1, Adrb2, Adrb3, Agtr2, Ahr, Anpep, Apln, Ar, Arhgap42, Asic2, Atp5pf, Atp6ap2, Avp, Avpr2, Bbs4,
Bdkrb1, Bdkrb2, Bmpr2, Calca, Camk2n1, Cartpt, Cd36, Cd36l1, Chrm3, Chrna7, Cnr1, Cpa3, Crh, Crhr2, Cyba, Cyp11b3, Ddah1, Drd2, Drd3, Edn2, Edn3, Eng, Enpep, ENSRNOG00000066972, ENSRNOG00000069479,
Ephx2, F11r, F2r, F2rl1, Ffar3, Fshr, G6pd, Gja5, Glp1r, Gnas, Gpr37l1, Grip2, Gsk3a, Guca2b, Hba-a1, Hba-a2, Hrh3, Hsd11b2, Id2, Ier3, Kcnk3, Kcnk6, Kcnn4, Kdr, Kl,
Klk1, Klk1b3, Klk1c10, Klk1c12, Klk1c2, Klk1c3, Klk1c4, Klk1c6, Klk1c8, Klk1c9, Klk5l1, LOC134486712, Manf, Mas1, Mecp2, Mif, Mir106a, Mir17, Mir199a2, Mir27b, Mir29b-3, Mir29b1, Mir29b2, Mkks, Mme,
Mrgprd, Nampt, Nav2, Ncald, Ncf2, Ndst2, Nedd4l, Nkx2-1, Nmu, Nos1, Nos3, Nox1, Npff, Nppb, Nr2f2, Nr3c2, Ntsr1, Olr59, Oprl1, Oxt, Oxtr, P2rx2, Pcsk5, Pde1c, Piezo2,
Pik3r1, Plcb3, Pmch, Postn, Ppara, Prcp, Prep, Ptafr, Ptpn1, Qrfp, Rarres2, Rasl10b, Rhoa, Rnls, Rnpep, Rps6ka2, Rrad, Scpep1, Serpinf2, Slc2a5, Slc4a5, Smad3, Smtn, Snx5, Sucnr1,
Tac3, Tac4, Tbxa2r, Tnf, Tnni3, Tpm1, Trpv1, Ucn, Vegfc
